Organism: Homo sapiens
Source: Enrichr library DisGeNET
Set type: genes associated with a disease
Resource: https://www.disgenet.org

Genes (19):
- ATRAID (all-trans retinoic acid induced differentiation factor)
- CDK2AP2 (cyclin dependent kinase 2 associated protein 2)
- CDKN2A (cyclin dependent kinase inhibitor 2A)
- CDKN2C (cyclin dependent kinase inhibitor 2C)
- CFL1 (cofilin 1)
- COMP (cartilage oligomeric matrix protein)
- CTNNBL1 (catenin beta like 1)
- EEF1E1 (eukaryotic translation elongation factor 1 epsilon 1)
- H3P12 (H3 histone pseudogene 12)
- LAMTOR1 (late endosomal/lysosomal adaptor, MAPK and MTOR activator 1)
- LAMTOR2 (late endosomal/lysosomal adaptor, MAPK and MTOR activator 2)
- MAFK (MAF bZIP transcription factor K)
- RPP14 (ribonuclease P/MRP subunit p14)
- S100A9 (S100 calcium binding protein A9)
- SF3B6 (splicing factor 3b subunit 6)
- SUB1 (SUB1 regulator of transcription)
- TPPP2 (tubulin polymerization promoting protein family member 2)
- UBE2I (ubiquitin conjugating enzyme E2 I)
- ZNF197 (zinc finger protein 197)

Gene set: Morphologically abnormal structure (morphologic abnormality)
